CAL33
Homo sapiens, Harmonizome dataset CCLE Cell Line Gene CNV Profiles

Human tongue squamous cell carcinoma established from the surgically removed fragment of a tongue lesion from a 69-year-old man with moderately differentiated squamous cell carcinoma of the tongue in 1983 (prior to therapy). (BRENDA Tissue and Enzyme Source Ontology, BTO_0000941)

Set type: cell line
Association: gene-cell line associations by copy number variation of gene across cell lines
Measurement: copy number variation by microarray

High copy number (685):
ADGRG2 MAP3K15 PPEF1 PHKA2 SH3KBP1 PHKA2-AS1 ACE2 BMX ASB11 VEGFD PIGA PIR-FIGF PIR ASB9 MIR4768 MTG1 EFHC2 TBC1D2 CORO2A NHS DAZ1 SCML1 SCML2 RAI2 BEND2
INE2 ZRSR2 AP1S2 CA5B CLTRN SCARNA9L RPS6KA3 CDKL5 RS1 CKMT2-AS1 CKMT2 FAM47A FANCB MOSPD2 CCDC22 REPS2 GRPR EIF1AX XAGE3 ZNF674 RPS4Y2 EIF1AY TTTY10 TTTY22 RBMY2FP
TTTY5 RBMY2EP TTTY13 CACNA1F CA5BP1 BCLAF3 MAP7D2 LOC729609 MIR23C DAZ2 KDM5D BCORP1 TXLNGY TTTY14 PDHA1 RBBP7 ZIC3 ZNF630 ZNF182 PPP1R2C ALG13 TXLNG HS6ST2 LINC01106 GYG2P1
USP9Y DDX3Y TSPY1 TSPY8 FAM197Y2 FAM197Y5 TSPY3 TSPY4 UTY FAM120A2P FAM120AOS FAM120A MIR548AX S100G CTPS2 UQCRBP1 LINC01278 TTTY15 AOPEP TMSB4Y NLGN4Y-AS1 NLGN4Y PRKY FAM86B1 SERTM2
TAB3 MBTPS2 TTTY20 PABPC5 AMELY MIR384 SRPX IRS4 TTTY16 PRR5 TTTY12 RBMY3AP TTTY11 RBMY1A3P TTTY18 TTTY19 SYAP1 CHIC1 TBL1Y LOC643486 HTR2C FAM90A2P ATXN3L H2AP PRRG1
SSX6P MIR676 OTUD6A AWAT2 SSX3 SSX1 SPIN2B SPIN2A RBMXL3 LUZP4 SHB GS1-600G8.3 SH3GL2 CNTLN PCDH11Y THSD7B FTHL17 DGAT2L6 IL13RA2 LOC392196 ZNF705D MTFR1 ARMC1 LOC401463 BHLHE22
LINC00251 MAGEE2 TTC3P1 LINC01289 COL4A5 TGIF2LY RTL4 PTCHD1-AS EDA LINC00967 CRH C1QTNF8 TPSB2 TPSAB1 TSR3 BAIAP3 GNPTG LINC02693 UBE2I TPSD1 TPSG1 CACNA1H LRCH2 SSTR5 SSTR5-AS1
PDE7A SOX8 LMF1 TTC39B LOC389705 CER1 CYP7B1 RBM41 LINC00583 TYRP1 LINC01299 RRS1 RRS1-DT ADHFE1 MIR124-2HG MIR124-2 NFIB PSIP1 SLIT3 CRAMP1 UNKL NHSL2 LURAP1L USP17L7 USP17L2
FAM66D CA8 RAB2A SNAPC3 DNAJC5B FREM1 DNAAF6 NUP62CL TRIM55 TSPAN7 C8orf44 VCPIP1 CCDC171 NKAIN3 GGH VXN TTPA SGK3 C8orf44-SGK3 MYBL1 XGY2 SRY ZFY RPS4Y1 CCDC78
CIAO3 ANTKMT HAGHL METRN LINC00278 PRR25 GNG13 CHTF18 MIR662 MIR3177 JPT2 TMEM204 UQCC4 RPUSD1 LOC100130298 BNC2 IGBP1 MIR548AJ2 MPDZ ZDHHC21 FAM234A ARHGDIG RGS11 LOC647859 GTF2H2
GRIA3 FBXL16 ABCB7 ZDHHC15 PRSS27 MSLN IFT140 OR2C1 ZSCAN32 ZNF174 MTRNR2L4 MPG CCDC154 CLCN7 ZNF597 NAA60 C16orf90 ZNF711 POF1B UBE2DNL LINC01235 NBDY SNORD60 MIR4516 RAB26
MIR3180-5 KLF8 CHD7 YTHDF3 PDIA2 MIR1225 HUWE1 PKD1 NLRC3 NHLRC4 SLC15A5 METTL26 WFIKKN1 MCRIP2 PIGQ WDR90 JMJD8 RHBDL1 WDR24 STUB1 RHOT2 MIR5587 LINC00235 MIR3176 NME4
PGAP6 LOC100134368 DECR2 PRR35 PTX4 CAPN15 AXIN1 TEDC2 TBC1D24 NTN3 MIR3178 NUBP2 IGFALS SPSB3 HAGH ATP6V0C CEMP1 AMDHD2 EME2 NME3 MRPS34 ABCA17P CCNF MEFV TELO2
ZNF200 OR1F1 OR1F2P IFT38 LINC00921 ZNF263 TIGD7 ZNF75A MAPK8IP3 HEPH MLST8 CASKIN1 TRAF7 SNORA78 SNHG9 SNORA64 RPS2 SNORA10 NDUFB10 RPL3L MSRB1 SYNGR3 GFER NTHL1 NPW
NHERF2 ZNF598 RNF151 NOXO1 TBL3 HS3ST6 FAHD1 TLN1 TPM2 CA9 CREB3 GBA2 RGP1 LINC00254 MEIOB DNASE1L2 BRICD5 E4F1 PGP ECI1 MAGEC1 LUC7L XKRX SLX4 DNASE1
LOC729737 MRPL28 RAB11FIP3 ZSCAN10 ZNF213 ZNF205 ZNF205-AS1 ELOB SRRM2 SRRM2-AS1 PRSS21 ZG16B PRSS41 PRSS30P PRSS33 FLYWCH2 FLYWCH1 KREMEN2 NAIP PRSS22 APOOL RAB40C MIR4470 DDX53 POLR3K
ZKSCAN2 MIR940 RNPS1 MIR3677 MIR4717 ABCA3 SIRPB1 TSC2 TNFRSF12A CLDN9 HCFC1R1 CLDN6 MMP25 GREP1 PKMYT1 PAQR4 LOC100128770 BICDL2 THOC6 IL32 ARL6IP1 RPS15A SATL1 SPACA5B PRR5-ARHGAP8
ASPH SLC25A53 RMRP CCDC107 ARHGEF39 LOC554206 LCMT1-AS2 AQP8 LCMT1 ACTRT1 TRMT2B ARL13A SNRNP25 CREBBP TRAP1 SMG1 MPLKIP SPACA5 NPRL3 LOC100506895 IL1RAPL1 GDE1 MIR3943 PSMA2 MRPL32
C7orf25 TMC5 STK17A CDK13 TMC7 COQ7 ARHGAP17 POU6F2-AS1 RHBDF1 CHP2 OR13H1 ERN2 PLK1 UBFD1 NDUFAB1 DCTN5 LOC100190986 NPIPB3 PALB2 CLEC19A YAE1 LOC646999 RALA SLC7A5P2 SMG1P3
KNOP1 TP63 LINC00265 EDA2R TMEM35A ADCY9 SMIM22 ROGDI CCP110 COA1 ITPRIPL2 GLYR1 UBN1 RBBP6 BLVRA URGCP URGCP-MRPS24 MRPS24 TNRC6A SLC5A11 VPS35L CORO7-PAM16 CORO7 PAM16 VASN
EARS2 GGA2 IGSF1 USP31 HS3ST2 SYT17 INHBA-AS1 GLI3 INHBA PHF8 UBE2D4 POLR2J4 VSIG4 CACNG3 TLR8 TLR8-AS1 DNAAF8 SEPTIN12 ZNF500 SCNN1B HBQ1 HBA1 HBA2 HBM GPRC5B
PRR32 UBALD1 C16orf96 DNAJA3 COG7 SPANXD GLIS2 GTF3C1 FIRRE SCNN1G IL21R-AS1 IL4R TLDC2 SAMHD1 CLVS1 NUDT16L1 MGRN1 UMOD GP2 STARD3NL SEPTIN7P2 RNY5 ADCY1 CDIP1 NMRAL1
HMOX2 GRIN2A NEUROD6 EMP2 NAGPA-AS1 IGFBP3 IGFBP1 AOAH-IT1 PDILT HERPUD2 MAGEC3 LOC100507501 TFAP4 HAPSTR1 SRL IQCK MIR1200 TSPY2 MIR193B MIR365A LOC652276 NAGPA MIR320D2 HS3ST4 HECW1
FLJ21408 ZP2 LDAF1 AOAH IL21R SPECC1L ANKS3 CDC14C GARS1 LOC401320 GGCT CRHR2 INMT UPRT NOD1 GPR141 SFRP4 EPDR1 NME8 LYRM1 VWC2 MAFB TLR7 MATCAP2 XYLT1
TEKT5 FLJ42627 ANKS4B CRYM ABCA15P PDPK1 TMEM186 ALG1 EEF2KMT ANLN C16orf89 PPP1R17 MIR4718 DKFZP586I1420 DPY19L2P1 SEPTIN7 ADCYAP1R1 EEPD1 PARN SPANXC LOC401324 PMM2 CARHSP1 DPY19L1 KDM8
PRR15 NSMCE1 AQP1 GHRHR THUMPD1 VPS41 SEC14L5 CFAP144P1 MRTFB GPR139 MIR148A MTURN FKBP14 PLEKHA8 NPSR1 NPSR1-AS1 SCRN1 MROH8 LINC00997 ZNRF2P1 MIR550A2 MIR550B2 LINC02902 LSM5 TMEM114
METTL22 LOC100130673 AVL9 DNAH3 SHISA9 LINC00525 TVP23A NUBP1 ITPRID1 ABAT GSG1L MIR550B1 MIR550A1 SLC7A5P1 ATF7IP2 PKD1L1-AS1 PURB MIR4657 ZNRF2 ELMO1 MIR3147 RBL1 QPRT SPN ERCC4
LOC339568 FGF7P6 INMT-MINDY4 MINDY4 LOC100130849 DSN1 TBX20 OGDH PRKCB IGSF6

Low copy number (734):
CNTN6, NRG1, CTCF, WDR7, UBE2N, TCTN2, FAM9A, FAM9B, NME7, OR4F5, CDK2AP1, MTRFR, KMT5A, RILPL2, TMED2, DDX55, MORN3, MIR3908, RILPL1, SNRNP35, MIR4770, ARSD, ARSL, ARSH, VCX3B,
LOC100288814, MOCOS, LOC100507091, PITPNM2, OGFOD2, ARL6IP4, MIR4304, CLIP1, BCL7A, HCAR2, MLXIP, CLIP1-AS1, CCDC62, HCAR3, DENR, HCAR1, HIP1R, VPS37B, ABCB9, IL31, VPS33A, B3GNT4, DIABLO, TMEM120B, PSMD9,
RHOF, HPD, LINC01089, SETD1B, EIF2B1, MPHOSPH9, ORAI1, ATP6V0A2, ANKRD44, TENM1, LINC00943, MIR3612, KNTC1, RNF34, ZCCHC8, RSRC2, LRRC43, DAZL, DPH3, OXNAD1, GTF2H3, JRK, SBNO1, LOC100287010, AACS,
MIR5188, DHX37, UBC, CLTC, PTRH2, LOC389906, MIR563, LOC100128554, TANGO6, LINC00939, LINC00944, LOC440117, CFAP251, SLC15A4, PRSS45P, MIR3714, PLCL2, EPM2AIP1, LINC00692, OXSM, NGLY1, DCLK3, SUSD5, PDCD6IP, MIR128-2,
UBP1, CCDC92, FGD5-AS1, MRPS25, MIR4270, METTL6, SH3BP5-AS1, CAPN7, COL6A4P1, ANKRD28, MIR651, GPD1L, KDM2B, MXRA5, WWC3, LINC01546, PRKX, MIR4442, TOP2B, EIF1B, LINC00507, DST, TIMP4, NR1D2, LINC00691,
LRRC3B, TMPPE, CCDC174, FBXL2, SGO1-AS1, SGO1, EOMES, VENTXP7, RFLNA, ZNF664, NR2C2, VCX3A, COLQ, HACL1, EAF1, ZNF860, CMTM6, DYNC1LI1, SLC22A13, CCK, VCX2, OXSR1, DLGAP2, SNORA6, SNORA62,
RPSA, CSRNP1, WDR48, MOBP, XIRP1, GORASP1, CCR8, RBSN, RPL14, ZNF619, ZNF620, ZNF621, MIR885, CMC1, LSM3, SLC25A38, PP2D1, SATB1, ACVR2B-AS1, HIGD1A, FGD5, ENTPD3, GRIP2, ACVR2B, MKRN2OS,
TSEN2, KRABD1, CYP8B1, MKRN2, TAMM41, TRANK1, GPR143, THRB-AS1, MIR4792, APRG1, CCR4, CRTAP, FAM194C, AZI2, DNAH10, ARSF, SNORA7A, RPL32, TMEM40, NKIRAS1, RPL15, BTD, SH3BP5, XPC, STT3B,
BRK1, FANCD2OS, EMC3, LOC401052, CIDECP1, FANCD2, OGG1, CAMK1, BRPF1, TADA3, CPNE9, ARPC4, PRRT3, CRELD1, CIDEC, PRRT3-AS1, JAGN1, CNOT10, IL17RE, ANOS1, VHL, NEK10, CMTM8, MYD88, PLCD1,
MIR26A1, VILL, MID1, TTC21A, CAV3, HDAC11, GHRL, GHRLOS, LINC00852, POMGNT2, LINC02393, RAB5A, MIR4791, SS18L2, ZBTB47, NKTR, ACKR2, CCDC13-AS1, CCDC13, KLHL40, SNRK-AS1, SNRK, ZNF662, CHCHD4, RFTN1,
STAC, MLH1, GOLGA4, OSBPL10-AS1, NLGN4X, KAT2B, UBE2E1, SCARB1, LHFPL4, RPUSD3, IL17RC, MTMR14, ACSM2B, TRIM71, ACAA1, DLEC1, OPHN1, CX3CR1, SCN11A, EIF1B-AS1, SCN10A, NUP210, RAD18, SEC13, EFHB,
XCR1, HRH1, SLC6A1-AS1, LINC00606, LYZL4, SSUH2, SEC22C, CXCR6, ABHD5, LOC339862, ENTPD3-AS1, ZNF445, TCAIM, EXOSC7, CLEC3B, CDCP1, ZNF197, ZNF35, ZNF660, KCNH8, ZNF502, ZNF501, KIAA1143, ZKSCAN7, TMEM158,
EXOG, CCR9, LRRFIP2, LZTFL1, FGD5P1, SLC4A7, CAND2, ARPC4-TTLL3, CDH3, TTLL3, GASK1A, PLEKHA6, LINC00312, FAM138A, VMP1, CCR1, TATDN2, HHATL, CDH1, MIR138-1, TMEM42, MIR564, TGM4, LARS2-AS1, LIMD1-AS1,
LIMD1, KIF15, THUMPD3-AS1, SETD5, SLC6A20, WNT7A, LINC00620, SACM1L, TPRXL, BOK-AS1, LCE1E, PTH1R, PRSS42P, TMEM43, LCE1D, ARPP21, NCOR2, OXTR, ALS2CL, PRSS50, LOC100132146, SNTN, LINC00693, PRSS46P, MIR4272,
CCR3, CCR2, CCR5, SLC6A1, CCRL2, CRIPTO, PRICKLE2-AS3, PRICKLE2-AS2, PSMD6-AS2, PSMD6, LRRC2, LINC00994, PRICKLE2-AS1, WNT5A, NRADDP, CCDC12, TOPAZ1, ZDHHC3, WASHC2C, AGAP4, THUMPD3, MYL3, GYG2, ZCWPW2, ACTR8,
SELENOK, SLC6A6, TMIE, NBEAL2, RTP3, MIR3938, LRTM1, C3orf49, THOC7, PRICKLE2, KIF9, MIR3136, RFT1, ESRG, SLC22A14, IL17RB, CAMP, MIR4443, ERC2-IT1, CDC25A, SPINK8, NME6, ZNF589, TREX1, CMTM7,
ATRIP, PLXNB1, TMA7, CCDC51, CLCN4, VCX, KBTBD8, DENND6A, TASOR, ARHGEF3-AS1, ASB14, ARF4, PDHB, APPL1, KCTD6, ACOX2, RPP14, FAM107A, PRKCD, CACNA2D3-AS1, XYLB, MST1, APEH, LARS2, UBA3,
ARL6IP5, PTPN23, KLHL18, CDHR4, AMIGO3, RNF123, GMPPB, INKA1, MIR5193, UBA7, CSPG5, MON1A, MST1R, CAMKV, TMF1, DCP1A, GLT1D1, SETD2, CLASP2, THRB, RBM15B, MANF, MYRIP, CEP15, FEZF2,
RRP9, ACY1, GPR62, PARP3, ABHD14A, RPL29, ABHD14B, PCBP4, IQCF1, ABHD14A-ACY1, IQCF5, IQCF2, ANO10, UBE2E2, GPR27, PROK2, TRAIP, MIR4793, UCN2, IP6K2, SHISA5, PPARG, BSN-DT, BSN, LINC00696,
LMCD1, POC1A, PDE12, SLMAP, PXK, DNASE1L3, LTF, LMOD3, SLC6A11, ATP2B2, PTPN14, VIPR1, IMPDH2, DALRD3, MIR191, WDR6, NDUFAF3, MIR425, P4HTM, KIF9-AS1, MIRLET7G, ALAS1, PPM1M, TWF2, TLR9,
ELP6, RBM5-AS1, RBM5, IP6K1, IFRD2, NAA80, HYAL3, GNAI2, LSMEM2, SEMA3B, SHQ1, SYNPR-AS1, SLC25A20, PRKAR2A, GRM2, IQCF6, IQCF4P, IQCF3, DCAF1, PTPRG-AS1, ZNF664-RFLNA, RAF1, STIMATE, STIMATE-MUSTN1, MUSTN1,
CHDH, MIR1226, MIR711, COL7A1, UQCRC1, FBXW12, GADL1, SLC26A6, TMEM89, CELSR3, LINC00870, FAM3D, CTNNB1, VGLL4, HESX1, DNAH12, ABHD6, RAD54L2, BHLHE40, CHRNA6, THAP1, MIR4469, MAGI1-AS1, QARS, CIMIP7,
SYN2, DUSP7, SLC38A3, SEMA3F, GNAT1, LRRN1, TMEM115, ZMYND10, CYB561D2, NPRL2, TUSC2, HYAL2, GXYLT2, SNORD19, SNORD69, SNORD19B, NEK4, SPCS1, RASSF1, ARIH2OS, ARIH2, NICN1, AMT, TCTA, GPX1,
IHO1, BRI3BP, DHX30, PFKFB4, CFAP20DC, TKT, SPATA12, DKK4, DAG1, MIR4790, VDAC3, EDEM1, POTEA, BHLHE40-AS1, CNTN4-AS2, RNF170, FYCO1, GLYCTK, MIR135A1, USP19, LAMB2, KLHDC8B, CCDC71, LAMB2P1, TRNT1,
MIR4787, HEMK1, C3orf18, QRICH1, HYAL1, TNNC1, SEMA3G, ITIH1, GLT8D1, GNL3, LINC00698, NT5DC2, UQCC5, NISCH, SMARCC1, RBM6, STAB1, ADAMTS9-AS2, ITIH4, TEX264, C3orf62, MIR4271, SMIM19, NCKIPSD, KAT6A,
CISH, FNTA, SCN5A, GLB1, HGSNAT, ITGA9, POLB, ARL8B, MIR1284, HOOK3, ATXN7, CHRNB3, WDR82, CRBN, POMK, EOGT, EBLN2, IL17RD, EIF4E3, SLC25A26, POU1F1, CHMP2B, MIR4795, USP4, LOC100130964,
RYBP, MAPKAPK3, AP3M2, EGOT, FLNB, RARB, ITIH3, SLC20A2, DNAH1, HTR1F, XG, VGLL3, SYNPR, PLAT, MIR486-1, NKX6-3, GINS4, IL5RA, PPP4R2, CCDC66, C3orf38, ZNF654, CACNA2D2, BAP1, PBRM1,
TGFBR2, PLPP5, PHF7, STAR, LSM1, BAG4, GOLGA7, EIF4EBP1, ASH2L, LETM2, MAP4, CGGBP1, HTRA4, TM2D2, FRMD4B, ADRB3, DDHD2, RHOA, IDO1, ADAM32, SRGAP3, IKBKB, MIR5688, ADAM18, PDZRN3,
PLEKHA2, SETMAR, GOT1L1, ZNF703, MITF, LOC728024, NSD3, ADAM2, TCIM, FBLN2, LINC03042, TACC1, PLPBP, ERLIN2, CADM2-AS2, SUMF1, SFRP1, RAB11FIP1, BRF2, ARHGEF34P, OR2A7, MIR4767, ADGRA2, MBD5, PNPLA4,
GPAT4, LRIG1, DOCK3, LINC00965, OSBPL10, LMCD1-AS1, CADPS, KCNU1, ADAM9
